Pathway: 17-alpha-Hydroxylase Deficiency (CYP17)
Species: Homo sapiens
Database: PathWhiz, Enrichment Map gene sets
Identifier: PW000542

Genes (11):
HSD3B1, HSD11B1, HSD3B2, CYP11B1, AKR1D1, CYP11A1, HSD11B2, CYP11B2, AKR1C4, CYP21A2, CYP17A1
